resistance to chemicals: increased (fluconazole)
Nakaseomyces glabratus CBS 138, Candida Genome Database phenotype annotations

Parent terms: is a resistance to chemicals: increased

Genes whose perturbation gives this phenotype (177):
- YTA12: null, haploid, systematic mutation set PMID:32819971
- MSS116: null, haploid, systematic mutation set PMID:32819971
- RPO41: null, haploid, systematic mutation set PMID:32819971
- AEP1: null, haploid, systematic mutation set PMID:32819971
- HXT4/6/7 (sugar porter family MFS transporter): null, haploid, classical genetics PMID:36271293
- SHE9 (She9p): unspecified, haploid, classical genetics PMID:15105111
- SKI8: null, haploid, systematic mutation set PMID:32819971
- MRP20: null, haploid, systematic mutation set PMID:32819971
- CRD1: null, haploid, systematic mutation set PMID:32819971
- GVI51_D00605: null, haploid, systematic mutation set PMID:32819971
- MSM1: null, haploid, systematic mutation set PMID:32819971
- MRH4: null, haploid, systematic mutation set PMID:32819971
- COX14: null, haploid, systematic mutation set PMID:32819971
- MRPL19: null, haploid, systematic mutation set PMID:32819971
- QRI7: null, haploid, systematic mutation set PMID:32819971
- RSM26: null, haploid, systematic mutation set PMID:32819971
- COX9: null, haploid, systematic mutation set PMID:32819971
- IDH2: null, haploid, systematic mutation set PMID:32819971
- MRP17: null, haploid, systematic mutation set PMID:32819971
- COX4: null, haploid, systematic mutation set PMID:32819971
- MSE1: null, haploid, systematic mutation set PMID:32819971
- RPL16A: unspecified, haploid, classical genetics PMID:15105111
- IPI1: gain of function, haploid, classical genetics PMID:39863615
- ATP23: null, haploid, systematic mutation set PMID:32819971
- MRPL6: null, haploid, systematic mutation set PMID:32819971
- RPM2: null, haploid, systematic mutation set PMID:32819971
- OXA1: null, haploid, systematic mutation set PMID:32819971
- PET122: null, haploid, systematic mutation set PMID:32819971
- PAM17: null, haploid, systematic mutation set PMID:32819971
- ATP2: null, haploid, classical genetics PMID:37358297; null, haploid, systematic mutation set PMID:32819971
- MRP1: null, haploid, systematic mutation set PMID:32819971
- MIP1: null, haploid, systematic mutation set PMID:32819971
- SOV1: null, haploid, systematic mutation set PMID:32819971
- MRS2: null, haploid, systematic mutation set PMID:32819971
- TUF1: null, haploid, systematic mutation set PMID:32819971
- COQ8: null, haploid, systematic mutation set PMID:32819971
- COQ6: null, haploid, systematic mutation set PMID:32819971
- MDM10: null, haploid, classical genetics, increased resistance to FLC at 30 deg but not at 37 deg PMID:36836353
- ATP7: null, haploid, systematic mutation set PMID:32819971
- ATP5: null, haploid, systematic mutation set PMID:32819971
- RPL9A: null, haploid, classical genetics PMID:37358297
- NAM9: null, haploid, systematic mutation set PMID:32819971
- MRPL15: null, haploid, systematic mutation set PMID:32819971
- MTF1: null, haploid, systematic mutation set PMID:32819971
- MTF2: null, haploid, systematic mutation set PMID:32819971
- UGO1: null, haploid, systematic mutation set PMID:32819971
- IDH1: null, haploid, systematic mutation set PMID:32819971
- CCM1: null, haploid, systematic mutation set PMID:32819971
- GEP5: null, haploid, systematic mutation set PMID:32819971
- RMD9: null, haploid, systematic mutation set PMID:32819971
- MRPL49: null, haploid, systematic mutation set PMID:32819971
- ATP10: null, haploid, systematic mutation set PMID:32819971
- MRPL3: null, haploid, systematic mutation set PMID:32819971
- ATP1: null, haploid, systematic mutation set PMID:32819971; null, haploid, classical genetics PMID:37358297
- ATP25: null, haploid, systematic mutation set PMID:32819971
- TRP1: null, haploid, classical genetics PMID:37358297
- NAM2: null, haploid, systematic mutation set PMID:32819971
- BRE5: null, haploid, classical genetics PMID:30137659
- UPC2A: gain of function, haploid, classical genetics PMID:34591857
- DIA4: null, haploid, systematic mutation set PMID:32819971
- MRPL4: unspecified, haploid, classical genetics PMID:15105111; null, haploid, systematic mutation set PMID:32819971
- MRP51: null, haploid, systematic mutation set PMID:32819971
- PBI1: null, haploid, systematic mutation set PMID:32819971
- MRPL9 (mitochondrial 54S ribosomal protein uL3m): null, haploid, systematic mutation set PMID:32819971
- DBP3: unspecified, haploid, classical genetics PMID:15105111
- MRPS16: null, haploid, systematic mutation set PMID:32819971
- AVO1: null, haploid, systematic mutation set PMID:37358297
- COX16: null, haploid, systematic mutation set PMID:32819971
- PIM1: null, haploid, systematic mutation set PMID:32819971
- MRPL40: null, haploid, systematic mutation set PMID:32819971
- PPA2: null, haploid, systematic mutation set PMID:32819971
- SDA1: unspecified, haploid, classical genetics PMID:15105111
- MRP7: null, haploid, systematic mutation set PMID:32819971
- MEF1: null, haploid, systematic mutation set PMID:32819971
- DSS1: null, haploid, systematic mutation set PMID:32819971
- MRPS35: null, haploid, systematic mutation set PMID:32819971
- SKI2: null, haploid, systematic mutation set PMID:32819971
- RML2: null, haploid, systematic mutation set PMID:32819971
- SET2: null, haploid, classical genetics PMID:29507891; null, haploid, classical genetics PMID:36108742; null, haploid, classical genetics PMID:33722894
- CCW12: null, haploid, systematic mutation set PMID:37358297
- MSY1: null, haploid, systematic mutation set PMID:32819971
- MSW1: null, haploid, systematic mutation set PMID:32819971
- ERG3: null, haploid, classical genetics PMID:37929964
- MRPL24: null, haploid, systematic mutation set PMID:32819971
- MSR1: null, haploid, systematic mutation set PMID:32819971
- ISM1: null, haploid, systematic mutation set PMID:32819971
- HMI1: null, haploid, systematic mutation set PMID:32819971
- HST1: null, haploid, classical genetics PMID:23651300
- FKS2: gain of function, unknown ploidy, classical genetics PMID:34377983
- PDR1: gain of function, haploid, classical genetics PMID:20547810; activation, haploid, classical genetics PMID:21193550; gain of function, unknown ploidy, classical genetics PMID:33624581
- NOP8: unspecified, haploid, classical genetics PMID:15105111
- IMG2: null, haploid, systematic mutation set PMID:32819971
- ERG11: unspecified, haploid, classical genetics PMID:35007132; overexpression, haploid, classical genetics PMID:37358297
- SET4: null, haploid, classical genetics PMID:36108742
- MRPL37: null, haploid, systematic mutation set PMID:32819971
- PET112: null, haploid, systematic mutation set PMID:32819971
- MRPL7: null, haploid, systematic mutation set PMID:32819971
- SKI3 (SKI complex subunit tetratricopeptide repeat protein SKI3): null, haploid, systematic mutation set PMID:32819971
- PET309: null, haploid, systematic mutation set PMID:32819971
- MRPL20: null, haploid, systematic mutation set PMID:32819971
- PGS1: null, haploid, systematic mutation set PMID:32819971; null, haploid, classical genetics PMID:18343926; unspecified, haploid, classical genetics PMID:15105111
- MRPL8: null, haploid, systematic mutation set PMID:32819971
- PSD1: overexpression, haploid, classical genetics PMID:21131438
- CBP6: null, haploid, systematic mutation set PMID:32819971
- MRPL22: null, haploid, systematic mutation set PMID:32819971
- MFM1: null, haploid, systematic mutation set PMID:32819971
- GVI51_I00187: null, haploid, systematic mutation set PMID:32819971
- ATP22: null, haploid, systematic mutation set PMID:32819971
- MSD1: null, haploid, systematic mutation set PMID:32819971
- ATP4: null, haploid, systematic mutation set PMID:32819971
- ERG6: null, haploid, classical genetics PMID:36047961
- SUM1: null, haploid, classical genetics PMID:23651300
- MTG1: null, haploid, systematic mutation set PMID:32819971
- MDM32: null, haploid, systematic mutation set PMID:32819971
- MEF2: null, haploid, systematic mutation set PMID:32819971
- GEM1: reduction of function, haploid, classical genetics, mutant protein fails to rescue null mutant resistance to FLC PMID:36836353; null, haploid, classical genetics, increased resistance at both 30 deg and 37 deg PMID:36836353
- SIN3: unspecified, haploid, classical genetics PMID:15105111
- MGE1: null, haploid, systematic mutation set PMID:32819971; overexpression, classical genetics PMID:28720726
- FZO1: null, haploid, systematic mutation set PMID:32819971
- ATP11: null, haploid, systematic mutation set PMID:32819971
- CBP3: null, haploid, systematic mutation set PMID:32819971
- COX6 (cytochrome c oxidase subunit VI): null, haploid, systematic mutation set PMID:32819971
- GEP3: null, haploid, systematic mutation set PMID:32819971
- MRPL51: null, haploid, systematic mutation set PMID:32819971
- MRP2: null, haploid, systematic mutation set PMID:32819971
- TRP2 (anthranilate synthase TRP2): null, haploid, systematic mutation set PMID:37358297
- RSM7: null, haploid, systematic mutation set PMID:32819971
- MRP4: null, haploid, systematic mutation set PMID:32819971
- MRPL28: null, haploid, systematic mutation set PMID:32819971
- TPD3: null, haploid, systematic mutation set PMID:32819971
- COQ4: null, haploid, systematic mutation set PMID:32819971
- MRM1: null, haploid, systematic mutation set PMID:32819971
- MST1: null, haploid, systematic mutation set PMID:32819971
- PET130: null, haploid, systematic mutation set PMID:32819971
- MGM101: null, haploid, systematic mutation set PMID:32819971
- AEP3: null, haploid, systematic mutation set PMID:32819971
- MRPL17: null, haploid, systematic mutation set PMID:32819971
- MSK1: null, haploid, systematic mutation set PMID:32819971
- NTH1: null, haploid, classical genetics PMID:39853120
- MRPS5: null, haploid, systematic mutation set PMID:32819971
- RRG9: null, haploid, systematic mutation set PMID:32819971
- MDJ1: null, haploid, systematic mutation set PMID:32819971
- QCR2: null, haploid, systematic mutation set PMID:32819971
- SLM5 (asparagine--tRNA ligase SLM5): null, haploid, systematic mutation set PMID:32819971
- JJJ1: null, haploid, classical genetics PMID:29507891
- SLS1: null, haploid, systematic mutation set PMID:32819971
- GLN3: null, haploid, classical genetics PMID:33879640
- FKS1: gain of function, unknown ploidy, classical genetics PMID:34377983
- COQ9: null, haploid, systematic mutation set PMID:32819971
- MSF1 (phenylalanine--tRNA ligase): null, haploid, systematic mutation set PMID:32819971
- CST6: null, haploid, classical genetics, in the presence of fluconazole PMID:39714155
- RPL9B: null, haploid, classical genetics PMID:37358297
- SUV3: null, haploid, systematic mutation set PMID:32819971; unspecified, haploid, classical genetics PMID:15105111
- EMI1: null, haploid, classical genetics PMID:29507891
- COX17: null, haploid, systematic mutation set PMID:32819971
- HXT6/7: null, haploid, classical genetics PMID:36271293
- COQ3: null, haploid, systematic mutation set PMID:32819971
- MDM31: null, haploid, systematic mutation set PMID:32819971
- IMG1 (mitochondrial 54S ribosomal protein bL19m): null, haploid, systematic mutation set PMID:32819971
- AFG3: null, haploid, systematic mutation set PMID:32819971
- IFM1: null, haploid, systematic mutation set PMID:32819971
- COQ5: null, haploid, systematic mutation set PMID:32819971
- MRF1 (Mrf1p): null, haploid, systematic mutation set PMID:32819971
- COX18 (membrane insertase COX18): null, haploid, systematic mutation set PMID:32819971
- YML6: null, haploid, systematic mutation set PMID:32819971
- MRX14: null, haploid, systematic mutation set PMID:32819971
- MGM1: null, haploid, systematic mutation set PMID:32819971
- AIM10: null, haploid, systematic mutation set PMID:32819971
- RSM23: null, haploid, systematic mutation set PMID:32819971
- CBP4: null, haploid, systematic mutation set PMID:32819971
- PTH1: null, haploid, systematic mutation set PMID:32819971
- MRPL11: null, haploid, systematic mutation set PMID:32819971
- MRPL35: null, haploid, systematic mutation set PMID:32819971
- PDR13: null, haploid, classical genetics PMID:39863615
- GVI51_C02783: unspecified, haploid, classical genetics, Tn insertion at aa 84 PMID:15105111
- RPL28: reduction of function, haploid, classical genetics PMID:37358297
- AEP2: null, haploid, systematic mutation set PMID:32819971
